Organism: Xenopus tropicalis
Source: Gene Ontology annotations
Aspect: molecular function
Evidence codes: IBA biological aspect of ancestor; IEA electronic annotation; ISS sequence or structural similarity

Genes annotated directly (6):
- cnot7 (CCR4-NOT transcription complex subunit 7): enables, ISS
- dis3l (DIS3 like exosome 3'-5' exoribonuclease): enables, ISS; IEA; IBA
- dis3l2 (DIS3 like 3'-5' exoribonuclease 2): enables, IEA; ISS; IBA
- exd2: enables, IEA
- isg20l2: enables, IEA
- rexo2: enables, IEA

Genes annotated directly: enables, IEA; IBA (6):
- usb1 (U6 snRNA biogenesis phosphodiesterase 1)
- eri2 (ERI1 exoribonuclease family member 2)
- dis3 (DIS3 homolog, exosome endoribonuclease and 3'-5' exoribonuclease)
- eri1 (exoribonuclease 1)
- exosc10 (exosome component 10)
- eri3 (ERI1 exoribonuclease family member 3)

Genes annotated directly: enables, IBA (5):
parn, pnpt1, noct, toe1, cnot6l

Further genes annotated to more specific terms (2):
- cnot8 (CCR4-NOT transcription complex subunit 8)
- pan2 (poly(A) specific ribonuclease subunit PAN2)

GO term: 3'-5'-RNA exonuclease activity
Catalysis of the sequential cleavage of mononucleotides from a free 3' terminus of an RNA molecule.
Identifier: GO:0000175
Synonyms: 3'-5' exoribonuclease activity; 3'-5'-exoribonuclease activity
Parent terms: is a 3'-5' exonuclease activity; is a RNA exonuclease activity, producing 5'-phosphomonoesters
Child terms with annotated genes: poly(A)-specific ribonuclease activity (6); exoribonuclease II activity (2); poly(U)-specific exoribonuclease activity, producing 3' uridine cyclic phosphate ends (1)
